Organism: Homo sapiens
Source: ChEA3 tissue library, other lower GI
Content: genes co-expressed with the factor in samples of this tissue

Co-expressed genes (300):
DOK6, BCL2, TDRP, ZDHHC17, DCHS2, NAP1L2, DKK2, SEPTIN7, SLC16A9, KCTD12, GRPR, FBXO3, INTS6L, ETV1, NUDT4B, NUDT4P2, TAS2R20, PPM1L, ZNF354C, DPY19L2P1, CREBZF, DMTF1, STK17A, PRKAR2B, BMI1,
AP1S2, RCBTB2, PRKAR1A, ATAD1, EFCAB7, SFPQ, PABPC4L, SLC19A2, RAB28, ZNF25, NFYB, CASD1, CTC-325H20.7, XPO1, RNF141, CYYR1, AFAP1L2, CBR4, HLTF, TRPC3, GABPA, MIS12, ZNF75D, GNPDA2, SLC35A1,
TRPC1, CLDN12, SRSF1, RMP64, EIF3EP1, DPY19L4, GPRASP1, MATR3, BCLAF1, ALG10B, TIA1, SYCP2, CPSF6, SLC30A9, AC008914.1, PCDHB12, FAM20B, DDX17, TMEM123, GPCPD1, HNRNPU, PHF10, ZMYND11, TRAPPC13, RANBP6,
FGFR1OP2, CEP85L, TMEM167A, ABCA11P, B3GLCT, MBOAT2, SF3B1, TIGD7, CGGBP1, ZNF181, SMARCAD1, RNF146, RNF139, TRIM23, PHKA1, ZNF711, SLC25A12, PDE6C, MTX3, POT1, ZNF441, GLYAT, TTC14, ZBED5, UBA5,
NAP1L3, CH17-258A22.4, NAPB, CHIC1, DYNC1LI2, HECTD2, WDR35, HFM1, TLCD4-RWDD3, DHX15, TAF1A, ZNF300, RP11-488L18.4, PLRG1, ZNF736, ZBED8, ABHD10, GSAP, HNRNPK, TOP2B, STIM2, SMARCA5, SCOC, RANBP3L, AZIN1,
ZNF146, IGIP, NR1D2, YTHDC2, PAXBP1, BTBD10, ZNF17, LONRF1, G2E3, CUL5, SLC25A36, ZNF655, TMEM168, PTAR1, BBS10, FBXO11, CTD-2623N2.3, THOC1, ZNF182, TIAL1, RABGGTB, TAS2R14, FIGNL1, GPBP1, EPM2AIP1,
PMP2, SRP9, NDFIP1, UBE2Q2, RBM26, POLR2B, ECM2, RFX3, KLHL12, YAP1, IFT80, TUBE1, ZBTB1, DPY19L2, PAIP1, ZNF572, RCHY1, LRRC70, PCMTD2, ZNF700, POLI, GOLGA8N, RPRD1A, ZBTB26, SLC25A40,
LSAMP, TASOR, SMC6, CLK4, CDH12P2, ZNF107, PTPN12, ZNF10, ADAM22, MAGEE2, ZNF781, MSANTD2, INTS2, NUP54, DPY19L2P4, FUBP1, NPR3, GOLGA8J, PCMTD1, IMPACT, B3GALNT1, SLC25A27, ETAA1, IPO7, OXR1,
CTC-493P15.2, MTFR1, ZNF41, ZNF12, ZFP69, ZNF510, ZMYM2, ZFP1, AC007000.10, VN1R108P, CHUK, RCOR3, WDR26, PPM1A, CD46, ZFP28, VAMP4, AASDHPPT, ADSS2, CCNJ, TRIM60P18, OGA, INSL4, ZFP2, ZNF204P,
DLD, ANO1, NBN, CYP39A1, NEDD1, SRSF10, DDX6, PDE7A, QKI, SMAD4, ZNF33A, RAD21, CATSPERE, ZNF780B, ZNF443, CDC50A, CCDC14, SOHLH2, ZNF624, AL596220.1, PCDHB15, ASF1A, FAM8A1, C2CD5, RP11-219A15.1,
IQCB1, DCAF17, LEMD3, DCUN1D4, PPP1CB, BZW1, ATP10D, DZIP3, ARL6, SNX14, ZNF709, MYEF2, SS18, ZHX1, SMIM13, NAB1, KCNA2, RP3-382I10.7, SYNCRIP, RP11-611L7.2, ZFP62, HP1BP3, WSB1, RNF138, ZNF180,
CTD-2062F14.2, FAM76B, TAF5, KANSL1L, ZNF37BP, PDCD6IP, SYPL1, PAN3, ZNF24, NUFIP2, SPATA2P1, FAR1, ZNF140, ZNF84, ZNF732, ERI1, DNAJB14, RPS6KB1, PROM1, LECT2, ATG4C, SLC35A5, ZBTB33, UBA6, ZNF184

Transcription factor: HLF (HLF transcription factor, PAR bZIP family member)
